# left/right pattern formation

Organism: Danio rerio
Source: ZFIN single-gene phenotypes, by affected structure or process
Aspect: biological process
Further genes annotated only to more specific terms: 470

The pattern specification process that results in the subdivision of the left/right axis in space to define an area or volume in which specific patterns of cell differentiation will take place or in which cells interpret a specific environment.

Genes whose perturbation gives this phenotype (29):
- cd248b (CD248 molecule, endosialin b): (process quality) AB + MO1-cd248b ZDB-PUB-190828-7; (decreased occurrence) AB + MO1-cd248b ZDB-PUB-190828-7
- cdc14aa (cell division cycle 14Aa): (occurrence) AB + MO1-cdc14aa ZDB-PUB-121012-4; (occurrence) AB + MO2-cdc14aa ZDB-PUB-121012-4
- cdc14b (cell division cycle 14B): (occurrence) AB + MO1-cdc14b ZDB-PUB-121012-4; (occurrence) WT + MO2-cdc14b ZDB-PUB-110103-5; (occurrence) twu34Tg + MO1-cdc14b ZDB-PUB-110103-5; 1 more
- cftr (CF transmembrane conductance regulator): (disrupted) cftr<pd1048/pd1048> (AB/TU) ZDB-PUB-160615-2
- cldn5a (claudin 5a): (disrupted) TU + MO3-cldn5a ZDB-PUB-170805-14
- dmrt2a (doublesex and mab-3 related transcription factor 2a): (process quality) TU + MO1-dmrt2a ZDB-PUB-180622-16; (process quality) dmrt2a<imm004/imm004> ZDB-PUB-180622-16
- dnaaf11 (dynein axonemal assembly factor 11): (disrupted) WT + MO3-dnaaf11 ZDB-PUB-101004-30
- dnaaf3 (dynein axonemal assembly factor 3): (disrupted) WT + MO2-dnaaf3 ZDB-PUB-120306-22
- fgfr2 (fibroblast growth factor receptor 2): (disrupted) WT + MO5-fgfr2 ZDB-PUB-110713-70
- fto (FTO alpha-ketoglutarate dependent dioxygenase): (disrupted) AB/TL + MO1-fto ZDB-PUB-140415-24
- gata5 (GATA binding protein 5): (disrupted) AB + MO2-gata5 ZDB-PUB-110429-21
- gdf3 (growth differentiation factor 3): (decreased occurrence) s870Tg + MO2-gdf3 ZDB-PUB-171117-7
- hs3st1l2 (heparan sulfate (glucosamine) 3-O-sulfotransferase 1-like 2): (process quality) WT + MO1-hs3st1l2 ZDB-PUB-130903-45; (process quality) WT + MO2-hs3st1l2 ZDB-PUB-130903-45
- hs3st3l (heparan sulfate (glucosamine) 3-O-sulfotransferase 3-like): (process quality) WT + MO2-hs3st3l ZDB-PUB-130903-45; (process quality) WT + MO1-hs3st3l ZDB-PUB-130903-45
- hspb12 (heat shock protein, alpha-crystallin-related, b12): (process quality) WT + MO3-hspb12 ZDB-PUB-131119-28
- hspb7 (heat shock protein family B (small) member 7): (process quality) WT + MO3-hspb7 ZDB-PUB-131119-28
- ift88 (intraflagellar transport 88 homolog): (disrupted) WT + MO4-ift88 ZDB-PUB-101004-30
- invs (inversin): (disrupted) WT + MO4-invs ZDB-PUB-101004-30
- llgl2 (LLGL scribble cell polarity complex component 2): (disrupted) AB/TU + MO1-llgl2 ZDB-PUB-160615-2
- mespaa (mesoderm posterior aa): (decreased efficacy) mespaa<hsc11/hsc11> ZDB-PUB-160825-9
- mespab (mesoderm posterior ab): (decreased efficacy) WT + MO1-mespab ZDB-PUB-160825-9
- mespba (mesoderm posterior ba): (decreased efficacy) WT + MO1-mespba ZDB-PUB-160825-9
- mespbb (mesoderm posterior bb): (decreased efficacy) WT + MO3-mespbb ZDB-PUB-160825-9
- mmp21 (matrix metallopeptidase 21): (process quality) twu34Tg + MO3-mmp21 ZDB-PUB-151006-2; (process quality) AB + MO3-mmp21 ZDB-PUB-151006-2; (process quality) twu34Tg + MO1-mmp21 ZDB-PUB-151006-2; 1 more
- nkd1 (NKD inhibitor of WNT signaling pathway 1): (disrupted) WT + MO3-nkd1 ZDB-PUB-101004-30
- rbp7a (retinol binding protein 7a, cellular): (disrupted) AB + MO1-rbp7a ZDB-PUB-150630-3
- snx10a (sorting nexin 10a): (disrupted) WT + MO2-snx10a ZDB-PUB-110817-6; (disrupted) WT + MO1-snx10a ZDB-PUB-110817-6
- ttc8 (tetratricopeptide repeat domain 8): (disrupted) TL + MO3-ttc8 ZDB-PUB-100726-9
- vangl2 (VANGL planar cell polarity protein 2): (disrupted) vangl2<m209/m209> ZDB-PUB-100726-9; (disrupted) vangl2<tk50f/tk50f> ZDB-PUB-100330-5

Identifier: GO:0060972
Parent terms: is a regionalization
Child terms with annotated genes: determination of left/right symmetry (493); embryonic heart tube left/right pattern formation (27); left/right axis specification (6)
